Organism: Bos taurus
Source: Gene Ontology annotations
Aspect: biological process
Evidence codes: IEA electronic annotation

Genes annotated directly (1):
- FOXJ1 (forkhead box J1): involved in, IEA

GO term: glomerular parietal epithelial cell development
The process whose specific outcome is the progression of a glomerular parietal epithelial cell over time, from its formation to the mature structure. Glomerular parietal epithelial cells are specialized epithelial cells that form tight junctions as a barrier to protein transport.
Identifier: GO:0072016
Synonyms: Bowman's capsule development
Parent terms: is a glomerular epithelial cell development; is a animal gross anatomical part developmental process; part of glomerular parietal epithelial cell differentiation
